GO term: fibroblast growth factor receptor signaling pathway involved in negative regulation of apoptotic process in bone marrow cell
Species: Mus musculus
Database: Gene Ontology annotations
Description: The series of molecular signals generated as a consequence of a fibroblast growth factor receptor binding to one of its physiological ligands, which stops, prevents, or reduces the frequency, rate or extent of the occurrence or rate of cell death by apoptotic process in the bone marrow.
Identifier: GO:0035602
Synonyms: FGF receptor signaling pathway involved in negative regulation of apoptosis in bone marrow; FGFR signaling pathway involved in negative regulation of apoptosis in bone marrow; fibroblast growth factor receptor signaling pathway involved in negative regulation of apoptotic process in bone marrow; fibroblast growth factor receptor signalling pathway involved in negative regulation of apoptotic process in bone marrow
Parent terms: is a fibroblast growth factor receptor signaling pathway; part of negative regulation of apoptotic process in bone marrow cell
Aspect: biological process
Evidence codes: IMP mutant phenotype

Genes annotated directly (1):
- Fgfr2 (fibroblast growth factor receptor 2): involved in, IMP PMID:20345253
